Organism: Mus musculus
Source: MSigDB 2026.2.Mm, Mammalian Phenotype Ontology

Members (18):
Dnmt1, Dnmt3a, Dnmt3l, Ehmt2, Gnas, Gnasas1, Igf2, Kcnq1ot1, Meg3, Naa10, Peg3, Rasgrf1, Smchd1, Snrpn, Tsix, Xist, Zfp42, Zfp57

Gene set: MP_ABNORMAL_IMPRINTING
defects in the establishment of heritable alterations in the activity of a gene that depend on whether it passed through the paternal or the maternal germline, but that are not encoded by DNA itself
Exact source: MP:0003787
